MYC (MYC proto-oncogene, bHLH transcription factor)
Homo sapiens, ChEA3 tissue library, ovary

Content: genes co-expressed with the factor in samples of this tissue

Co-expressed genes (300):
KRTAP4-12, KRTAP4-11, UPK3BL1, KRTAP4-9, TM4SF19-DYNLT2B, KRTAP4-6, IL36G, BX255923.2, AC139143.2, ACTG1P21, RPS26P2, RPS4Y2, CTC-448F2.3, NPM1P36, AC037482.2, AC004951.5, GJB4, RP11-447H19.1, GJB5, FTH1P1, RP3-334F4.2, MYL12BP3, RP11-44N17.1, RP11-33A14.3, ZFAND2A,
RP11-159H3.1, CTD-2347I17.1, RP11-371E8.2, HSPA8P14, CXCL1, TMPRSS11E, EEF1E1, ATP5MC2P1, AC006445.6, RPL5P15, HSPD1P8, AC093166.1, IL36RN, VGLL1, CTD-2063L20.1, RP11-221H10.2, ACTBP9, GAPDHP51, C6orf52, NPM1P34, TFB2M, UBA52P3, POLR2J3, SLC25A5P4, BRIX1,
AC007389.2, TUBA4A, CCT7P2, GAPDHP25, RP11-255I10.1, DNAJA1P3, GAPDHP73, GPR87, NOP58, RPL5P25, DLX5, ACTBP2, POLR1F, TECRP2, MT1X, NPM1P18, PAK1IP1, RP11-399D15.1, RPS15AP3, ACTG1P14, NPM1P50, ACTB, MICB, RP11-515E23.1, DNAJB1P1,
PSCA, ACTBP1, KRTAP1-3, C3orf52, GAPDHP63, TEX30, RP11-18O11.2, ACTBL2, ACTBP11, SLC25A5P2, RFPL3, OVOL1, RP11-488L18.1, RPL30P12, AC099535.4, AC073465.3, RPP40, GPN1, RP1-261G23.4, RND3, TUBB1, CTH, RPL3P11, NIP7, PPIAP28,
RP11-166J22.1, DNAJB1, LYPD3, RP1-146I3.1, RP11-281J9.1, ALDOA, ALDOAP2, RPS3AP50, CAPG, PRPF38A, NPM1P42, SCCPDH, RP11-272G22.2, RP11-959F10.4, RBMXP1, DNAJB6, CHAC2, KRTAP4-7, SEC13, CXorf58, RAB38, MTHFD2P6, RP11-815N9.2, SLC20A1, AC074117.13,
PFN1P10, MRPL36, RTCB, TGDS, MARS2, NOB1, ARL6IP1P1, KRT27, SBDS, CTSLP1, PUS3, AC108039.1, TM4SF1, MRPL39, AL022237.3, TSLP, RSL1D1, IL1RN, SERHL2, RP11-229M1.2, PMAIP1, CCT5P2, GAPDHP64, KRT14, RPL35AP19,
RPL5P31, UBBP5, ACTBP14, SLC39A2, ZSCAN12P1, RP5-1097F14.1, RPL18AP8, UTP4, CHCHD4, RPSAP28, RPL7P27, RP11-92C4.4, CTD-2345M20.2, IL17C, PTS, RP11-402J6.3, FCF1P6, COPS5P1, EIF2S1, NAA20, CD274, GRPEL1, TRIM16, NHEJ1, DNAJB4,
SSU72P1, DDX56, GAPDHP29, RPS15AP25, TMEM208, IMMT, CXCL3, APEX2, CCT5, PDHA1, UCHL3, AC004692.5, SLC25A35, RP11-64K7.1, TMEM126A, CACYBP, FARSB, MRPL30P1, NUDT15, TGM5, AC093107.7, CD83, TMEM14B, UBA52P5, CSTF2,
POLD2, RP3-406A7.3, LSM6, FTH1P16, TIMM8A, MRPS24, MRPL2, PSMB2, HNRNPA1P65, RP11-305L7.5, HIKESHI, STRA13, RNASEH1, RP11-307I14.2, RP11-956J14.2, ACTG1P19, EFNA1, REXO2, COX14, TENT5A, CHORDC1, H3-5, PLP2, CYCSP33, RP11-864I4.1,
MRPL22, MAGEB1, SNU13, SRP19, FKBPL, AC000081.2, RP11-555K12.2, KRT10-AS1, ATP5PBP3, APOO, GAPDHP58, RP11-407P2.1, NOP16, RP11-440K22.1, MT2A, TIMCC, RP11-147K6.2, HNRNPCP10, TOE1, RP11-555H23.1, RP11-415K20.1, SERPINB5, MT1L, FAM25C, POLDIP3,
DNAJA1, TIPIN, EBNA1BP2, NPM1P4, NDUFA6, HMGN2P40, GTF2B, HSPE1P9, SUB1P3, CYCSP25, CXCL8, RPL15P1, C1orf52, MRPL32, BCL10, RP11-134G8.6, RP11-77G22.2, PRELID3B, EIF1P7, BZW1P1, CTD-2620I22.2, IMPDH2, RD3L, SNX5P1, RPL21P71,
SLC25A17, ADGRF4, RPL5P28, EXOSC5, EPHA2, PPT2, COQ3, SMYD5, NPM1P49, DGUOK, GAPDHP69, WBP1LP2, TEX46, TMEM14C, PSMB5, GAPDHP37, MTCO2P22, AC006483.5, UPP1, LDHBP3, RPL5P23, RNF168, RP11-959F10.5, KRTAP4-5, RP11-572M11.2
